Organism: Homo sapiens
Source: DisGeNET, all sources
Class: Neoplastic Process

Score 0.1 to 0.3 (2):
BRAF, NF1

Score below 0.1, mostly text-mined (89):
IDH1, TSC2, CD34, TP53, IDH2, KIAA1549, CDKN2A, DCX, AR, DIAPH2, EGFR, FGFR1, MTOR, LIF, MGMT, NTRK2, RELN, TSC1, SGSM3, AFP, AGER, ALK, ANXA1, CCNA2, CCNB1,
CDK1, CDK4, CDK5, CDKN2D, DAB1, DMBT1, EIF4EBP1, ELK3, EPHB1, EPHB2, EWSR1, F9, FCN2, FGFR3, GCHFR, GFAP, GLI2, GRIN1, GRIN2A, GRM5, HGF, IL12A, MNAT1, MYBL1, NBN,
PAX3, PIK3CA, PIK3CB, PIK3CD, PIK3CG, PNOC, MAPK1, PTEN, REG1A, S100A1, S100B, SLC1A1, SLC6A2, SMARCB1, STK11, SYP, TLE4, TNR, BECN1, CDK5R1, QKI, MVP, PATZ1, GLS2, IL23A,
NSD1, PINK1, EHMT1, PPP1R2C, CDCA5, PDIK1L, TAS2R63P, MIR217, MIR519D, C20orf181, MIR4758, UPK3B, H3P13, H3P10

Disease: Ganglioglioma
UMLS: C0206716
